# Rab geranylgeranyltransferase activity (GO:0004663)

Organism: Mus musculus
Source: miEAA, GO Annotations indirect mature

microRNAs (8):
mmu-miR-1895 mmu-miR-717 mmu-miR-7b-5p mmu-miR-126a-5p mmu-miR-335-3p mmu-miR-3097-3p mmu-miR-3473c mmu-miR-690
